# negative regulation of voltage-gated calcium channel activity

Organism: Homo sapiens
Source: Gene Ontology annotations
Aspect: biological process
Evidence codes: IDA direct assay; IMP mutant phenotype; ISS sequence or structural similarity

Any process that stops, prevents or reduces the frequency, rate or extent of voltage-gated calcium channel activity.

Genes annotated directly (5):
- CACNA1F (calcium voltage-gated channel subunit alpha1 F): involved in, IDA PMID:27226626
- CBARP (CACN subunit beta associated regulatory protein): involved in, ISS
- CRHR1 (corticotropin releasing hormone receptor 1): involved in, IDA PMID:18292205
- FMR1 (fragile X messenger ribonucleoprotein 1): involved in, ISS
- GPR35 (G protein-coupled receptor 35): involved in, IMP PMID:17940199

Further genes annotated to more specific terms (2):
- CALM1 (calmodulin 1)
- CALM3 (calmodulin 3)

Identifier: GO:1901386
Synonyms: down regulation of depolarization-activated voltage gated calcium channel activity; down regulation of depolarization-activated voltage-gated calcium channel; down regulation of depolarization-activated voltage-gated calcium channel activity; down regulation of voltage gated calcium channel activity; down regulation of voltage-dependent calcium channel activity; down regulation of voltage-gated calcium channel activity
Parent terms: is a negative regulation of calcium ion transmembrane transporter activity; is a regulation of voltage-gated calcium channel activity
Child terms with annotated genes: negative regulation of high voltage-gated calcium channel activity (2)
